GO0016868 intramolecular transferase activity phosphotransferases
Mus musculus, miEAA, miRWalk GO mature

microRNAs (3):
mmu-miR-541-5p, mmu-miR-7b-5p, mmu-miR-30e-5p
